# regulation of interleukin-15 production

Organism: Mus musculus
Source: Gene Ontology annotations
Aspect: biological process
Evidence codes: IMP mutant phenotype

Any process that modulates the frequency, rate, or extent of interleukin-15 production.

Genes annotated directly (1):
- Tirap (toll-interleukin 1 receptor (TIR) domain-containing adaptor protein): involved in, IMP PMID:18583567

Identifier: GO:0032658
Synonyms: regulation of IL-15 production
Parent terms: is a regulation of cytokine production
Regulates: regulates interleukin-15 production
Child terms with annotated genes: positive regulation of interleukin-15 production (1)
